Organism: Escherichia coli K-12
Source: Gene Ontology annotations
Aspect: molecular function
Evidence codes: IDA direct assay; IEA electronic annotation

Genes annotated directly (2):
- dosC (diguanylate cyclase DosC): enables, IDA PMID:19764732; IEA
- hmp (nitric oxide dioxygenase): enables, IEA

Complexes and other annotated entities (1):
- dosPC diguanylate cyclase/c-di-GMP phosphodiesterase complex: enables, IDA PMID:19764732

GO term: oxygen binding
Binding to oxygen (O2).
Identifier: GO:0019825
Parent terms: is a small molecule binding
